Therapeutic Target Database, clinical trial target

Drugs by highest clinical status
Phase 1: ASG-15ME

Function: Regulator of neurite outgrowth required for normal hearing and vision.
Synonyms: SLITRK6; SLIT and NTRK-like protein 6
Gene: SLITRK6
Target: SLIT and NTRK-like family member 6 (SLITRK6)
